Gene set: Adeno-associated virus - 5 capsid protein (gene: VP1)
Species: Homo sapiens
Database: Enrichr library Virus-Host PPI P-HIPSTer 2020
Set type: human proteins that interact, or are predicted to interact, with a virus or viral protein
Resource: http://phipster.org/

Genes (23):
CD101 CD7 CD8A CD8B GRB2 IGSF3 IGSF9 JAML MXRA8 Q6P2N6 SCN1B SFN SIRPA SIRPB2 STAT1 TRGV3 VPREB3 YWHAB YWHAE YWHAG YWHAH YWHAQ YWHAZ
